Disease: developmental and epileptic encephalopathy 53
Species: Caenorhabditis elegans
Database: Alliance of Genome Resources disease annotations
Description: A developmental and epileptic encephalopathy characterized by infantile onset of intractable seizures, hypotonia, poor or absent global development, severe intellectual disability and spastic quadriplegia that has material basis in homozygous or compound heterozygous mutation in the SYNJ1 gene on chromosome 21q22.
Identifier: DOID:0080464
Synonyms: DEE53; early infantile epileptic encephalopathy 53; EIEE53
Parent terms: is a early infantile epileptic encephalopathy; is a autosomal recessive disease; is a developmental and epileptic encephalopathy
Evidence codes: IEA electronic annotation

Associated genes (1):
- unc-26 (Synaptojanin): implicated via orthology, IEA based on SYNJ1 (Hsa)
